SMG1P2 (Homo sapiens): relations recorded in curated interaction databases

SMG1P2 interacts with TRIM25 (BioGRID) [PMID 29117863]; VIRMA (BioGRID) [PMID 29507755].